# congenital myopathy 6

Organism: Mus musculus
Source: Alliance of Genome Resources disease annotations
Evidence codes: IEA electronic annotation

A congenital myopathy that is characterized by childhood onset of congenital joint contractures, external ophthalmoplegia, and proximal muscle weakness, and that has material basis in heterozygous, compound heterozygous, or homozygous mutation in the gene encoding myosin heavy chain IIa ( (MYHC2A or MYH2) on chromosome 17p13.

Associated genes (10):
- Myh1 (myosin, heavy polypeptide 1, skeletal muscle, adult): implicated via orthology, IEA based on Mhc (Dme)
- Myh13 (myosin, heavy polypeptide 13, skeletal muscle): implicated via orthology, IEA based on Mhc (Dme)
- Myh15 (myosin, heavy chain 15): implicated via orthology, IEA based on Mhc (Dme)
- Myh2 (myosin, heavy polypeptide 2, skeletal muscle, adult): implicated via orthology, IEA based on MYH2 (Hsa), Mhc (Dme)
- Myh3 (myosin, heavy polypeptide 3, skeletal muscle, embryonic): implicated via orthology, IEA based on Mhc (Dme)
- Myh4 (myosin, heavy polypeptide 4, skeletal muscle): implicated via orthology, IEA based on Mhc (Dme)
- Myh6 (myosin, heavy polypeptide 6, cardiac muscle, alpha): implicated via orthology, IEA based on Mhc (Dme)
- Myh7 (myosin, heavy polypeptide 7, cardiac muscle, beta): implicated via orthology, IEA based on Mhc (Dme)
- Myh7b (myosin, heavy chain 7B, cardiac muscle, beta): implicated via orthology, IEA based on Mhc (Dme)
- Myh8 (myosin, heavy polypeptide 8, skeletal muscle, perinatal): implicated via orthology, IEA based on Mhc (Dme)

Identifier: DOID:0080719
Synonyms: CMYO6; CMYP6; congenital myopathy 6 with ophthalmoplegia; hereditary inclusion body myopathy-joint contractures-ophthalmoplegia syndrome; IBM3; inclusion body myopathy 3
Parent terms: is a autosomal dominant disease; is a autosomal recessive disease; is a congenital myopathy; is a inclusion body myositis; is a ophthalmoplegia; is a Contracture
